energy reserve metabolic process
Gallus gallus, Gene Ontology annotations

The chemical reactions and pathways by which a cell derives energy from stored compounds such as fats or glycogen.

Identifier: GO:0006112
Synonyms: energy reserve metabolism
Parent terms: is a energy derivation by oxidation of organic compounds
Child terms with annotated genes: glycogen metabolic process (26)
Aspect: biological process
Evidence codes: IBA biological aspect of ancestor

Genes annotated directly (1):
- LEP (leptin): involved in, IBA

Further genes annotated to more specific terms (26):
- PRKAG2 (protein kinase AMP-activated non-catalytic subunit gamma 2)
- PHKB (phosphorylase kinase regulatory subunit beta)
- PHKA2 (phosphorylase kinase regulatory subunit alpha 2)
- WDR45B (WD repeat domain 45B)
- GYS2 (glycogen synthase 2)
- GYG2 (glycogenin 2)
- PPP1R3C (protein phosphatase 1 regulatory subunit 3C)
- PHKA1 (phosphorylase kinase regulatory subunit alpha 1)
- AGL (amylo-alpha-1, 6-glucosidase, 4-alpha-glucanotransferase)
- GYG1 (glycogenin 1)
- NR1D1 (nuclear receptor subfamily 1 group D member 1)
- PHKG1 (phosphorylase kinase catalytic subunit gamma 1)
- STBD1 (starch binding domain 1)
- UGP2 (UDP-glucose pyrophosphorylase 2)
- NHLRC1 (NHL repeat containing E3 ubiquitin protein ligase 1)
- GBE1 (1,4-alpha-glucan branching enzyme 1)
- GINS4 (GINS complex subunit 4 (Sld5 homolog))
- PYGB (phosphorylase, glycogen; brain)
- PYGL (phosphorylase, glycogen, liver)
- GABARAPL1 (GABA type A receptor associated protein like 1)
- EPM2A (epilepsy, progressive myoclonus type 2A, Lafora disease (laforin))
- GAA (alpha glucosidase)
- RB1CC1 (RB1 inducible coiled-coil 1)
- ATG3 (autophagy related 3)
- WIPI2 (WD repeat domain, phosphoinositide interacting 2)
- ATG2A (autophagy related 2A)
